# Zeitz-Han retinal dystrophy

Organism: Homo sapiens
Source: Rat Genome Database disease ontology annotations
Evidence codes: IAGP association of genotype and phenotype

A retinal degeneration that is characterized by a variable retinal phenotypes, predominantly described as rod-cone dystrophy with some patients clinically diagnosed as having retinitis pigmentosa, but also including cases of cone-rod and cone dystrophy and that has material basis in homozygous or compound heterozygous mutation in the ubiquitin-associated protein (UBAP1L) gene on chromosome 15q22.

Genes annotated directly (1):
- UBAP1L (ubiquitin associated protein 1 like): IAGP from OMIM

Identifier: DOID:0081462
Synonyms: RETINAL DYSTROPHY, ZEITZ-HAN TYPE
Parent terms: is a retinal degeneration
